PMC10931919__F1
Homo sapiens, Harmonizome dataset PFOCR Pathway Figure Associations 2024

Origins and intracellular sensors of self-nucleic acids promoting the IFN-I signaling pathway (Pathway Figure Optical Character Recognition, )

Study: PMC10931919
Link: https://pfocr.wikipathways.org/figures/PMC10931919__F1.html
Set type: pathway
Association: protein-pathway associations extracted from figures in published literature
Measurement: association by literature curation

Genes (10):
- CGAS (cyclic GMP-AMP synthase)
- IFNAR1 (interferon alpha and beta receptor subunit 1)
- IFNAR2 (interferon alpha and beta receptor subunit 2)
- IRF9 (interferon regulatory factor 9)
- JAK1 (Janus kinase 1)
- TBK1 (TANK binding kinase 1)
- TLR3 (toll like receptor 3)
- TLR7 (toll like receptor 7)
- TLR9 (toll like receptor 9)
- TYK2 (tyrosine kinase 2)
